Organism: Homo sapiens
Source: DGIdb

Targets (5):
- KIR2DL1 (killer cell immunoglobulin like receptor, two Ig domains and long cytoplasmic tail 1): inhibitor; ChEMBL, TTD
- KIR2DL2 (killer cell immunoglobulin like receptor, two Ig domains and long cytoplasmic tail 2): inhibitor; ChEMBL, TTD
- KIR2DL3 (killer cell immunoglobulin like receptor, two Ig domains and long cytoplasmic tail 3): inhibitor; ChEMBL, TTD
- KIR2DS1 (killer cell immunoglobulin like receptor, two Ig domains and short cytoplasmic tail 1): TTD
- KIR2DS2 (killer cell immunoglobulin like receptor, two Ig domains and short cytoplasmic tail 2): TTD

Compound: IPH-2101
